Organism: Homo sapiens
Source: Harmonizome dataset CTD Gene-Disease Associations (part 1 of 3)
Set type: disease
Association: gene-disease associations by manual literature curation
Measurement: association by literature curation

Genes (6635):
LMX1B, HLA-B, CTSL, CTSB, SCNN1A, HLA-DQA1, SOD1, MUC16, NPHS1, HAVCR1, APOE, CYBB, MPV17, ALOX5AP, IFNG, RHOA, LEP, VEGFA, NCK1, NCK2, CLCN5, PTGS2, HLA-DRB1, DNASE1, SPP1,
REN, TGFB1, PPARA, ALB, AGTR1, POMC, GUSB, AGT, PAK1, PAK2, IL1RN, DPP4, TNF, IL6, CASP3, BAX, IL1B, CCL2, BCL2, RELA, CAT, HMOX1, NOS2, EDN1, MMP2,
ICAM1, FAS, NOS3, IL10, CDKN1A, MAPK1, MAPK3, COL1A1, ABCC2, FOS, SOD2, CXCL8, VCAM1, TP53, DDIT3, PPARG, ACTA2, CASP9, AKT1, CYP3A4, JUN, BCL2L1, TIMP1, NFKBIA, NFKB1,
FN1, CASP8, SERPINE1, MPO, ABCB1, MAPK8, TIMP2, CYBA, MMP9, CCND1, NPPA, NR3C1, FASLG, STAT3, IGF1, PARP1, NPPB, APP, CCN2, NFE2L2, ABCB11, HIF1A, MAPK14, IL1A, NOX4,
HSPA1A, MYC, EGR1, GSTP1, IL2, NCF1, PCNA, GSR, CXCL1, CYP1A1, IL4, ABCC3, APOB, CRP, ACE, GSK3B, CTNNB1, GPX1, COL3A1, NQO1, HSPA5, CDKN1B, MAPK9, HMGCR, CYP2C9,
GCLC, CLU, CXCL10, ABCC1, SLC22A6, LCN2, GADD45A, VIM, CD44, CYCS, CEBPB, CDK2, BID, APOA1, DUSP1, BAD, LDLR, EGFR, ABCG2, ID2, EDNRB, TNFSF10, ABCC4, MYH7, CXCL2,
GSTM1, RAC1, CCL5, CTSD, PPARGC1A, MMP13, H2AX, G6PD, ATP2A2, RB1, CYP1B1, SERPINH1, STAT1, CYP1A2, TH, FASN, HSPB1, GPX3, MCL1, HSPA8, CASP7, ATF3, ADIPOQ, ABCA1, PLAT,
F3, COL1A2, CCL3, SLC22A2, CYP2E1, CDH1, GSTT1, CREB1, INS, TFRC, EIF4EBP1, TJP1, MT1A, SPARC, ALDH1A1, CD36, HSPD1, SLC22A1, PCK1, TLR4, CDK4, CALR, HGF, CASP12, HSD11B2,
NOS1, THBS1, MMP1, SNCA, PDGFRB, GCLM, SLC22A7, IRS1, FGF2, TGFBR2, BIRC5, POR, LHB, GSTA4, GPT, PKM, ACHE, CEBPA, GPX2, UGT1A1, FABP4, UCP2, ADM, GAPDH, CCNA2,
CITED2, S100A9, GSTA2, SGK1, EDNRA, HPGD, TNFRSF10B, XBP1, CCND2, TNFRSF1A, CP, CDK1, CFLAR, CASP1, IGFBP1, SRXN1, ANXA1, CCND3, CSF2, SLC2A1, CASP6, S100A6, CAV1, S100A8, PMAIP1,
PTGS1, HSPA1B, JUNB, IGFBP3, FOXO1, BDNF, TOP2A, SLC3A2, LOX, CRYAB, HSP90AA1, CCNB1, IKBKB, XDH, PRKCD, E2F1, TRIB3, HSPE1, DNMT1, GFAP, HSPA9, INSR, KRT8, NGF, PDGFB,
CCNB2, ATF4, MKI67, XIAP, PTHLH, FLT1, CYP3A5, AQP3, EZR, STAR, RAF1, IGF1R, MT2A, COL4A1, SMAD3, ANXA2, FOSL1, CHUK, KLF6, IGFBP5, PRKCA, PPARD, HRAS, AGTR2, CCNE1,
SP1, ADAMTS1, BNIP3, UGT1A6, ATM, EGF, TNC, TNFAIP3, C3, HSF1, ATP1A1, TF, CD14, MDM2, INSIG1, ANGPT1, SLC22A8, SULT1A1, ITGB1, BAK1, EPO, MMP3, ALAD, BBC3, CREM,
GSN, GJA1, G0S2, ANXA5, COL18A1, CXCL12, CCNG1, ENO1, MAP2K2, BIRC2, BTG2, ACO2, DGAT1, CPT1A, SLC12A3, TNFRSF12A, VLDLR, TNFSF11, PPP1R15A, F2R, IL18, OLR1, KDR, TGFB2, PRKCB,
PGD, NR1I2, MTOR, BIRC3, LPL, CTH, GSTA1, GPNMB, NDRG1, SELE, CKB, IL12B, GEM, BACE1, KLF4, KNG1, SLC22A9, SRC, ACE2, ALDOA, PLAU, CREBBP, IFRD1, B2M, NR1H3,
MAP2K3, IER3, PSAT1, MAP2K6, F2, UBE2C, CDKN2A, RRM2, JAK1, MAP3K5, ITGAM, HBEGF, GPAM, ACTB, S100A11, MGST1, DNAJA1, SCARB1, TXNRD1, RGS2, PLA2G4A, RAD50, PECAM1, HMGB1, SLC22A5,
ALAS1, FYN, TNFRSF11B, HSP90B1, CD9, CAPN2, RPS6KB1, SQSTM1, APAF1, NOX1, VCL, GSTM2, SOD3, TPM1, S100A4, EPAS1, FDFT1, SMAD2, SREBF1, HMGB2, CXCR4, PDK4, FSHB, LDHB, APOA4,
MAP2K1, CLDN1, BCL2L11, PRDX1, OCLN, BMAL1, HMGCS1, GSTM3, DNAJB9, GATA4, BUB1, CAMK2A, CDC42, CCN1, SLC22A4, MCM2, NR1I3, MT3, NR4A1, ALOX5, NFKB2, PON1, IL5, GDF15, UGT1A9,
RXRA, DDIT4, TPI1, MBP, INHBA, PRKCE, SLC2A3, SLC11A2, TIMP3, MAOA, SLC16A1, ANXA3, AIFM1, MME, APEX1, FOXO3, GM2A, SLC12A1, SLC2A2, FOSL2, EGR2, PRDX2, DKK1, FABP1, ODC1,
ERCC1, IL2RA, KEAP1, SLC7A11, NES, PDGFA, ATF2, ASNS, ACSL1, TYMS, MGMT, NFIL3, MGP, ANGPTL4, JUND, GRN, SLC30A1, KLF2, ERN1, NCF2, FGA, PRDX6, PDCD4, AQP2, CD74,
EIF2AK3, GGT1, SLC7A5, NR3C2, FGF1, TKT, HSPH1, ATP5F1B, NPY, SLC2A4, PGK1, MYBL2, FMO1, PDIA4, CYP2B6, ITGB2, CALD1, ALPL, RPA3, TAGLN, SMAD7, ASS1, NME1, UNG, FOSB,
GNAS, ALDH2, EMP1, NUPR1, AK3, CDC25B, ID3, ADIPOR2, YWHAE, SLCO2B1, ABCB4, BMP4, PRL, TUBA1A, EGLN3, AKT2, PDIA6, CYP2C8, CD2AP, AKR1B1, ACACA, DUSP6, AVP, IL1R1, CD55,
ACAA2, IL12A, PLAUR, CBS, UGT1A10, SLC20A1, LIF, GAD1, SLC1A2, CHEK1, BHMT, ARHGDIB, CKM, TGIF1, THBD, IL1R2, ACTA1, CAPN1, SELP, PIK3R1, TSC2, PER2, HADH, CCL20, CASP2,
SIRT1, LGALS1, ECH1, MCM4, SLC39A8, FDPS, BAG3, ACADM, MVP, GAP43, GOT1, RGS4, ESR1, OGG1, LDHA, ME1, GLUL, SCD, CTSS, VWF, LITAF, CHAC1, CFL1, IDI1, DNAJB1,
GSTA3, CYP7A1, SOCS3, SERPINE2, S1PR1, IFNGR1, TUBB3, PRLR, MGLL, MET, AQP1, TXN2, DES, ANXA4, PNRC1, PDIA3, ARHGDIA, ARNT, RYR2, TNFAIP8, IER5, NGFR, GHR, HERPUD1, UGT1A3,
AHR, DIABLO, ERBB2, NFKBIB, KLF5, SPHK1, PA2G4, CFTR, FADS2, GADD45B, CAPG, HDAC1, ASL, ATF6, TXN, HPRT1, GADD45G, TAC1, HSPA4L, ETS2, LPIN1, MYH6, VCAN, TCF12, PLG,
G6PC1, H6PD, AQP4, IL33R, FBLN1, IER2, TXNIP, IRS2, PDGFRA, ZEB1, CANX, TPM2, RPS6, SDF2L1, CLIC4, UGT1A8, CALM1, PPP3CA, MCM7, IFI30, NRP1, DHCR7, PHGDH, FABP2, GJB1,
IDH1, GALM, GLS, LMNA, CHEK2, CALCA, GNAI2, FMO5, GPC1, FLNB, UGT1A7, SLC40A1, PRC1, PRDX3, SLC22A3, PRKAA1, RBMS1, HSP90AB1, CFD, ACAT2, PON2, KCNH2, DCN, RBPMS, BMPR2,
CDKN1C, RAD51, CA2, GLRX, FST, FABP3, MCM5, PTGES, GAMT, AURKB, OSBPL8, RAMP2, SPON1, MSN, ILK, MFGE8, NAP1L1, CCNE2, CASP4, PTK2, CD151, EPHX2, NPHS2, TUBB, SDC4,
VTN, FOXQ1, HMGCS2, HOMER1, NUCLEOLIN, FKBP5, CYP2D6, EPHX1, SERPINB2, PHB1, DHCR24, STIP1, FBXO32, LIPC, EIF4A1, CDKN3, MAPK10, PML, JAK2, TGFA, CFB, BCL6, S100A10, SLC19A1, KLF9,
LYN, BCL2L2, TDO2, ZFP36L2, PTEN, BNIP3L, P2RX4, IGFBP2, CYP11B2, PCOLCE, DHFR, PLA2G2A, SELENBP1, PF4, PHLDA2, KLHL24, CDH11, RACK1, IFITM1, ZBTB16, ID1, HCK, NFE2L1, SEMA3C, NFATC3,
PDE4B, TAT, ADRB2, PPIA, ANKRD1, TUBA4A, BHLHE40, CCL4, ANPEP, PPBP, ORM1, PLIN2, IL11, DUSP5, MTUS1, TRAF2, ITGAV, ACAT1, TNFRSF1B, PTK2B, BIN1, EIF3A, DDX17, NFATC4, NR1D1,
ACO1, GATA3, FTL, ARG2, CEBPD, FKBP1A, CPS1, SYP, RORA, PTX3, ITGA3, COL6A2, TGFB1I1, NET1, PTH1R, MSMO1, AASS, RAI14, EEF1A1, MTHFD2, RND3, ZWINT, RPSA, ARG1, ROCK1,
CALB1, PRKAR2B, SLC15A1, STK39, EIF2S1, CD40, MARCKS, S100B, PMP22, CSF1, VDAC1, NFKBIZ, ACIN1, CYP4A11, DFFA, STEAP1, ZFP36, MAP1LC3B, PDK1, PTP4A1, MSH2, SLC5A3, SLC25A1, PIR, PSMB9,
HSD17B4, RHOB, FBN1, MAD2L1, BMP7, EIF5, LTA, SELL, CDC20, STAT5B, BCAR3, MAPKAPK2, MMP14, POSTN, FGFR1, BGLAP, RARA, ERRFI1, ADRB1, LAMB1, GLDC, EMP3, FSTL1, ARL6IP5, NIBAN1,
STAT6, SLC39A14, NEDD9, UBC, CST3, FADD, PLEKHA5, KIF20A, ABCG5, OAT, MYL9, EFNA1, EIF2A, ENDOG, PDLIM1, CHORDC1, CYP2C19, TANK, IFITM2, RRBP1, PLK1, CCNG2, ABCC6, MAPT, MXD1,
NEDD4L, NR2F2, TGM2, TSPAN4, HPSE, MAP2, TFAM, SQLE, COL6A1, NAV2, PPP1R12A, ARRDC2, P4HA2, SLPI, PLK2, FADS1, MAP3K1, ARC, ANG, PDLIM7, PIGA, IRF9, TXNRD2, CRH, EHHADH,
PLOD2, COL6A3, BDKRB2, BSCL2, APOM, CDH3, TMSB4X, PRNP, IHH, CSRP3, MIF, ABAT, MAP3K8, TUBB6, C1S, BTG1, HES1, ELOVL6, CYFIP2, MAP4, CNTF, JUP, TCF3, ASPH, SORT1,
ANGPT2, CYC1, FMO2, DAB2, BIK, IGFBP4, TSC22D3, CES2, SEMA3B, VASN, LGALS3, HSPA4, ABCG1, CDC25A, SERPINC1, GAS6, REL, TTK, DECR1, IGFBP7, AK2, ADCY7, HPCAL1, TGFBI, LRPAP1,
LAMC2, ITPR1, GRB10, P4HA1, HSD11B1, COTL1, CACYBP, NAMPT, SLC10A1, HSF2, VDR, SAT1, PSMC4, DPYD, MCM6, RUNX2, POU5F1, PKLR, RBP1, IFI44, RHOU, PSMC6, CKAP2, EEF1G, LMCD1,
SRM, APOC3, SLC27A2, CDH2, A2M, STMN1, GPX4, CBLL1, NTN4, SLC25A24, AARS1, SEC31A, PRDM2, RHOBTB3, FADS3, CADM1, CBR1, IGF2R, SFRP2, CLK1, TNFRSF19, MYH10, CX3CL1, LCAT, GATA6,
TSC22D1, CYB5A, ALDH3A1, DNAJB4, TTR, AGER, FOXM1, KPNA2, PSMA2, NRAS, FCER1G, CTF1, MAP3K12, ARHGEF2, COLEC12, ADA, FKBP4, TK1, LPAR1, PLTP, SERPINA3, OSMR, BDKRB1, NDC80, ELL2,
ETFB, IFITM3, NR4A2, AR, SLC12A2, KRAS, OGDH, ACADVL, TMSB10, GPER1, LCK, TNFSF9, CSNK2A1, ALOX15, ADD3, LEPR, NEFM, ACTN1, CAV2, PIK3R3, SLC39A10, CDK5, DUSP10, TEK, PLAC8,
HMGN3, CRYM, MYOF, RRAS2, KCNJ8, MAP3K6, AXL, NFAT5, ZFP36L1, SLC25A20, NOL3, APOA2, CYP27A1, FBP1, UGCG, KIF2C, WEE1, USPL1, CADPS2, NUDT4, KITLG, LMNB1, SHMT1, KPNB1, PLN,
RELN, ALAS2, CD83, HMOX2, ARRDC3, OSGIN1, PARK7, PNPLA2, DCXR, ENTPD5, SLCO2A1, TRAF6, WSB1, HNF4A, FKBP1B, PPRC1, CHSY1, AGTPBP1, SOCS5, ACOX1, XRCC1, HK2, MMP7, BECN1, ADORA2A,
ACACB, SREBF2, RNASE4, PLS3, CRYZ, KL, LY6E, GOT2, UGDH, MT1X, CDK6, ILF3, PLA2G12A, SSR3, IL4R, MEST, MMP10, HNRNPD, TMPO, CD68, TPM3, DNMT3B, MB, PTPN6, SLC25A25,
CROT, SELENOW, SIK1, MAT1A, CENPA, SKP2, HSPA2, RABGAP1L, UBE2N, PPM1B, CFI, PPIF, DYNLL1, PAFAH1B1, DNAJB6, RPS6KA1, FGF21, ECI1, MAFF, CNN2, CIDEB, SULF1, TRIB2, UBE2B, LMO7,
ARHGEF7, GSTT2, VNN1, BLVRB, SDC2, CTSH, PLSCR1, P2RY2, RPS19, MDK, HLA-G, TGFBR1, AURKA, GRIN2A, SLCO1B1, RASA3, CCAR1, WDR26, TRA2B, PALM2AKAP2, LAMB3, FDXR, USP2, NBL1, RGCC,
ABHD2, LRRFIP1, MMUT, STX3, VAT1, HP, GSTO1, NUSAP1, KLF10, SDC1, AKAP12, PHLDA1, NPR3, NR2F1, TNS1, TOB1, COQ8A, RBBP4, ACSL5, CLIC1, CTTN, TCF7L2, HSDL2, TAP1, CCNA1,
ABHD3, BPTF, NT5E, RO60, UCHL1, NPM1, PTTG1, PROCR, TRADD, GUCY1B1, GNB1, IRAK1, TMEM97, SPTBN1, PER1, GSDME, RIPK2, SDS, SERPINA6, SFXN1, MSX1, GDF10, ITGB5, ABTB2, KLHL21,
SNAI2, GRIA2, TCP1, ALDH7A1, AGL, PLD1, ATP1B1, TYMP, ISG15, DENND2B, TERT, GGCX, RANBP2, PPIB, DSC2, AGRN, NLRP3, E2F3, ST3GAL1, ITPR3, KRT19, PIM1, SNAI1, MCAM, PTPRF,
MAL, NUCB2, CSK, SERPING1, TLR2, COMT, EFHD2, SLC9A3, GPM6A, CAVIN1, TASOR, EIF2AK1, BMP2, FCGR2B, ACAA1, FZD7, GSK3A, GPT2, PER3, UQCRC1, SPSB1, POU2F1, NFIC, RSAD2, SMOX,
ADH4, GH1, SOX4, SLC1A3, KIFAP3, CYP26A1, UGT2B7, SERPINA1, ADAM17, SERPINF1, TALDO1, S100P, EXT1, MAPKAPK3, STBD1, SLIT3, MYO1E, CHD2, CCN4, TUFM, KLF13, NFKBIE, PLA1A, PSMC3, TM4SF1,
LAPTM5, EREG, PTGDS, DGAT2, CPT2, PSEN1, IRF1, TGFB3, IGF2, SCD5, COL5A1, MAP2K4, NR0B2, CTSC, ENC1, NID1, HNMT, CXADR, SERINC3, DDB2, KAT2B, COL4A2, SLC22A12, FANCL, BUB3,
NMT2, ANK2, TSHZ1, MAGED1, SH3BGRL3, DYNC1H1, NAB1, PEA15, RARB, DRD2, GSTA5, CYP24A1, HIPK2, RND1, UCP3, PTMA, LIPE, PFKFB3, PRKCZ, YWHAQ, FZD2, ANKRD12, TAGLN2, CS, SLC6A4,
NTRK2, CENPF, ACTC1, COL11A1, RFC3, TFPI, CXCL14, YBX3, RUNX1T1, CYP19A1, TRIM24, GNB2, GNL3, GJA4, CCR2, PITPNA, UCP1, BOK, KYAT1, RAC2, EIF4G1, ATP1B3, PDPK1, STAT2, HSPA1L,
AK4, ERP29, THY1, AMPD3, MUC1, CRAT, LTB, BRCA1, SELENOP, HBB, HSD17B2, SORBS2, COX6A1, EDN2, PFN1, FLOT1, FNDC3B, ARHGEF3, SRSF7, IRF3, NGEF, CEBPG, GPD2, SORD, ECHS1,
ACOT2, ISYNA1, CAST, LOXL1, PTPRD, SORL1, BGN, CD86, PLCG1, ABCC5, HAL, ALDOC, FCHSD2, MYADM, SEC23B, HEBP1, TAPBP, CSF1R, PFKP, ATF5, RCAN1, NFIB, SOS1, FZD5, H1-10,
ADAMTS5, NPC2, ABL1, FLNA, LOXL2, NOCT, NR4A3, EP300, GFRA1, ATP6V1A, PSME1, ISLR, TMEM86A, CREB3, DBP, TRIB1, AKR1A1, GDNF, TPD52L1, USP18, SLC4A4, EDN3, PRMT2, PLSCR4, CCRL2,
WIPF1, UBE2D2, TFDP2, ACTR3, AJUBA, ALDH4A1, CRY1, TNFRSF11A, PENK, ITGB4, CKS2, FHL2, IDH2, CES1, GSS, ALPI, KIF15, PSMC2, GINS2, TAFA5, MYLK, CIRBP, ALDH1A2, CCL11, EEF2,
PDGFC, CD52, PFKFB4, TNFSF4, RRAS, PKP2, PALMD, ATP5ME, RHBDF2, EIF4G3, RFTN1, ACP1, KCNAB1, IL6ST, FGFR3, MCM3, KIFC1, GLO1, PTGIS, PPL, BACH1, SDHA, C1QB, NDRG2, DNAJC3,
SLC1A5, NRCAM, DAPK3, FLNC, ATP2A1, DAXX, TJP2, BAAT, PSIP1, NPR1, SRSF3, PTPRO, PPP1CB, RGS16, TBX3, MAP1B, CD59, LGALS3BP, ACKR3, PLK4, NQO2, RBM3, ELF3, NRG1, CD38,
PPP2R1B, PIP4K2A, DNAJB5, PBX2, FLI1, STK17A, SERTAD2, PLA2G7, BRAF, CD40LG, CLDN4, PTPN18, FBXL5, PRUNE1, KANK4, OSBPL10, DR1, S1PR5, PPAT, BBOX1, FRZB, RECK, FXYD5, SPARCL1, ALDH9A1,
EIF4B, GBP1, GTSE1, MT1G, LAMP2, SNAP25, DLD, RPE, NREP, LBP, NRF1, CXCL9, PCSK9, FAT1, AHCY, DEPP1, LUM, SLC16A3, PAICS, HSD17B11, HDAC4, CAVIN3, PLAAT3, CDKN2D, RANBP1,
FABP5, PIK3CA, ITGA6, ZFAND2A, RBP4, ACOT1, ADRA1B, NOL8, SERTAD4, TRIP10, MT1E, COL5A2, TFDP1, CSRP1, SRSF1, CTSK, GATM, DBI, ACP5, GBP2, SERPINB9, ALDH18A1, PMEPA1, GYS2, BMP1,
EIF4G2, COL8A1, TMT1A, ST13, CD4, FCGR2A, BAZ1A, FXR1, PKIA, TRIM28, PCYT1A, EIF4EBP2, IRX3, MAGED2, ELK3, EPS8L2, HAT1, HAO1, FGG, PBK, SESN1, DHRS4, FOXA2, HHEX, MSH6,
HNF1A, MTR, TNFRSF10A, CXCL5, AKR1C3, NASP, RAP1A, SLC7A7, CAMK2N1, CLDN7, CBR3, HDC, CCL7, PSMB4, EFNB2, MTTP, RASGRP2, PRPF40A, GCK, CDK2AP2, P2RX2, CSF2RA, KCNK5, PELO, EPHB2,
GPI, AIFM2, EHD1, LTBP4, WNT11, ARHGAP5, EPCAM, GLIPR1, LY96, PDHB, SYNE1, MAP3K7, DBF4, CSNK1D, SOX18, SLC25A5, MASP1, PSAP, AKR1C1, RBM25, CHN2, ACSM3, CD81, TAF9B, GSTZ1,
HSD17B7, PLK3, TFPI2, SLC6A8, MORC4, TSHB, CHPT1, CLCN3, CDA, DIO1, DRD1, AKR7A3, ITGA2, SYNCRIP, NHERF1, TPX2, ID4, PPP2CA, RAN, PLCB1, ADAM19, SLC25A33, CTBP2, PXMP2, PSMD8,
KIF4A, MGAT2, ARL4C, AMD1, NDUFA3, TENT5A, SLC22A11, GAS2, OPTN, CSAD, SHMT2, SLIT2, DNAJA2, ATF1, LIPG, DAP, BCL10, PPP2R1A, ATP5MC1, SUCLG1, CYP11A1, IL13, RXRG, STC2, DLGAP5,
NACC2, ECHDC2, CPSF6, PCBD1, CDC6, PSME2, AZIN1, TRIM2, LSP1, SRGN, VEGFC, CNR1, SERPINB1, LYZ, PPP1R14A, PARD3, RGS10, TAX1BP3, SARS1, NDUFA5, MLLT11, MCF2L, ATP6AP2, FAM107A, SRPK2,
NR5A2, TPM4, GSTK1, CBR4, CYP8B1, PTGR1, WFDC2, GPAT3, HYOU1, RAD23B, RETSAT, PGRMC1, CDC25C, ATP7A, DDAH1, RBL1, GNS, GYPC, SEPTIN2, TM6SF1, ATP7B, BRD2, DDAH2, KRT23, SMOC2,
TARS1, MBNL1, CLTB, RHOBTB1, S1PR3, PNPLA8, PGAM1, RRAD, PSMD12, PXN, RHOC, CNN3, SLCO1B3, GBE1, EIF4A2, BLM, AKR1C2, THRA, DIO2, KLHL9, BICC1, PEX7, ACTN4, HNRNPAB, PGM3,
TPR, MYL1, ITGB3BP, S100A1, MYH11, MYO6, SRPX, MAT2A, GPD1, EPOR, VHL, ERCC5, PRKACA, RAMP1, TRIM25, EIF1AX, RYBP, PRODH2, ISOC1, SESN2, PPP1R3C, UPP1, KRT18, EEF1D, MYL2,
PLXNA2, TPMT, UBE2H, HLF, PRKCI, BST2, PSMB2, ROCK2, AS3MT, SLC27A1, ATP8B1, FOXA1, CAMK4, IVNS1ABP, RAB31, CISH, CDO1, WNT5A, EZH2, PLLP, KANK1, TMEM45A, LARP6, NDUFS2, PRKAG2,
BST1, SLC48A1, GCH1, MMP12, HSD3B1, SAP30, ACTR1A, RASIP1, MICAL1, SART3, CHKA, OLFML3, HSD17B10, KIF20B, PRMT1, CSRP2, SRSF2, ESPL1, MTF1, WNT4, FEN1, RASSF1, GSTM4, FUBP1, SPTLC2,
SGK2, PZP, RPS10, PSPH, SUCLG2, CDKN2C, LTF, FTH1, OGT, KRT1, EFEMP1, MELK, PDE4DIP, TNFAIP2, BRCA2, GPC4, GALNT7, CUL1, KCND3, TSPAN5, SH3KBP1, EEF1A2, C1QBP, LIMA1, CLIP1,
CLGN, DTYMK, F11R, ELOVL3, ITGA5, ETS1, IL6R, TNFRSF21, CSNK1A1, SCFD1, SOWAHC, COL22A1, HSPA12A, BUB1B, STAT5A, SLC29A1, WT1, ASPM, NAT2, PRKD3, GRINA, KCNK1, GULP1, PDCD5, SLC19A2,
SNX10, TOMM20, DPYSL3, PLP2, RPS6KA2, CDH5, CGREF1, RSRP1, BLNK, PNPLA3, IQGAP1, SEPHS2, EFNB1, PPAN, PRTN3, RNF19B, IL13RA1, TBXAS1, CRY2, LMO4, AKR1D1, SMARCA5, GRB2, TNFAIP6, CDKN2B,
ALDH6A1, KIF23, CYP7B1, VGF, CREG1, FBXO30, NABP1, PRKAA2, NINJ1, NME4, KLF15, IDO1, IL17RB, IQGAP2, SLC38A2, CHAT, SYT7, SLC25A32, DMRT2, CHST11, GET1, STK40, AFP, N4BP2L2, TMTC2,
AQP11, STK10, CAPZB, CLN8, CREB5, PKP4, TSPO, AIMP1, USP3, EPHA2, PAWR, SMAD1, POLB, KYNU, ACTG2, PGF, HFE, EMP2, CBX5, ATAD2, FBP2, SKAP2, RIOK3, TRAF4, STK17B,
TRAP1, RAD23A, ACLY, THRSP, RRM1, TCF4, ACTG1, PROC, NCOA3, PEBP1, BAG1, PLAGL1, APCS, RAPGEF2, MRAP, OSM, YRDC, PAFAH1B3, AGPAT2, SLC39A1, PLXNB2, SUCLA2, DTX4, SEPHS1, PARVA,
SP3, FSCN1, POLA2, TGFBR3, GZMA, HNRNPDL, NDEL1, CAMTA1, HSPB8, TMX4, MFNG, MLF2, ELK1, COX11, CXCL3, LILRB3, RUNDC3B, PLIN3, PPIL4, STYX, UBE2E2, PTCH1, PVR, CDT1, ELN,
MALAT1, HMGA2, FGB, COL2A1, RELB, CCL19, HNRNPK, MXI1, RPA2, ABHD4, TWIST1, MEF2A, DDIT4L, ARPC1B, SLC46A1, KDELR3, PTPRK, GTF2H1, CRYAA, COL15A1, SMURF2, MEF2D, CKS1B, ALDH1B1, ACADL,
SFTPB, TUBB2A, INSIG2, C1QA, GCG, OSR1, NAPEPLD, USP36, COPS4, DNPEP, ARHGAP45, CAND1, CHDH, SEPTIN8, NAV1, TIMM10, GCNT2, NPC1, NAT8, SLC8A1, EIF3B, MAP4K4, ACADS, IL23A, TPP1,
CRIP1, CA3, CMBL, PTMS, IL3, SLC25A4, HTRA1, HTRA2, APC, SLC1A1, NEUROG1, PCM1, CBX7, TUBA8, NPAS2, CSNK1E, TDRD7, GNAT1, NDUFS8, E2F5, LACTB2, DAD1, FRMD4B, SEC62, GRIN1,
NTF3, KRT17, S100G, HSPA6, GRK5, CCNC, EIF1, MBNL2, PABPC1, MT-CO2, ACSL6, HAO2, ADRB3, EIF4E, LSS, BCL3, BMP6, MIR21, TTC23, KDM5A, RPL36, ARHGEF12, CUL4B, SLC25A12, TMEM47,
LYPLAL1, MYH3, PAQR9, ARPP19, CAMK2G, BAG2, HLA-C, BCAT2, PCYOX1, MPST, TIMM17A, LRBA, FAM13A, TRPV1, AGR2, MMP8, PGM1, HIGD1A, TTC3, HAMP, GJB2, CPT1B, SMAD4, HNRNPA2B1, PWP1,
WBP2, OMA1, TAP2, PITPNC1, CLMN, MAP7, LIMCH1, ENTPD1, CDC14B, SLC20A2, CACNA1H, PPP1R1A, OSBPL1A, NRN1, PYCR1, ACOT4, GNAI3, CBFB, ITGAX, C4B, PC, GRB14, SLC13A3, PCDH7, CACNA1C,
DNAJB12, HK1, CDCA8, FGF9, CENPE, RASD1, LIFR, NEDD8, MT1M, SLC66A2, UCHL3, SAXO6, SAMM50, IARS1, PPP1R1B, HEYL, KCNMA1, LIG1, SPTAN1, SLC23A2, HNRNPH1, DPYSL2, NME2, PALLD, SOCS2,
LAMB2, CRABP1, APEH, DNAJC12, BDH2, ENDOD1, CTNND1, EIF3C, CD34, SMPDL3A, CXCL16, STXBP1, PRKCQ, BMI1, FRMD4A, MAPK7, SLC2A9, PTH, UBD, MDH1, SHC1, PFKL, PRKACB, BDH1, LCP1

Set: Proteinuria
Link: http://ctdbase.org/detail.go?type=disease&acc=MESH:D011507
